PD170081
Homo sapiens, Probes & Drugs

Targets (8):
- CDK7 (cyclin dependent kinase 7): biochemical pActivity 6.21
- CDK13 (cyclin dependent kinase 13): covalent
- CCNT1 (cyclin T1): biochemical pActivity 7.83
- CCNA1 (cyclin A1): cellular pActivity 7.13
- CCNH (cyclin H): biochemical pActivity 6.21
- CDK9 (cyclin dependent kinase 9): biochemical pActivity 7.83
- MNAT1 (MNAT1 component of CDK activating kinase): biochemical pActivity 6.21
- CDK2 (cyclin dependent kinase 2): cellular pActivity 7.13
